Ichthyosis linearis circumflexa
Homo sapiens, Human Phenotype Ontology gene annotations

A type of ichthyosis characterized by migratory, annular and polycyclic erythematous patches with double-edged scales at the periphery of the lesions.

Identifier: HP:0025810
Synonyms: Double-edged scaling
Parent terms: is a Ichthyosis

Genes with this phenotype in their diseases (1):
- SPINK5 (serine peptidase inhibitor Kazal type 5): Netherton syndrome (OMIM:256500, 42/57); Netherton syndrome (ORPHA:634, frequent)
